MAX (MYC associated transcriptional regulator X)
Homo sapiens, ChEA3 tissue library, colon

Content: genes co-expressed with the factor in samples of this tissue

Co-expressed genes (300):
YPEL3, SASH3, TRAC, TRDC, GPSM3, APBB1IP, RHOG, CD48, BIN2, ARHGDIB, PIK3CD, TRAF3IP3, ARHGAP30, VSIR, GIMAP7, CORO1A, PTPN6, S1PR4, ITGB7, PSTPIP1, ITGAL, LSP1, PLCB2, NCF1C, WAS,
RNF166, FAM78A, HLA-C, ARRB2, FMNL1, ARHGAP45, ICAM3, TSPAN32, ARMH1, C11orf21, FGD3, NCF1B, FGR, LAPTM5, HLA-E, RGS18, TRBV7-9, CD53, CD37, HCLS1, P2RY8, TBC1D10C, TRBC2, EVI2B, RGS19,
MYO1G, ARHGAP25, FCMR, KRT72, KLRC4-KLRK1, ARHGAP9, PTCRA, CD40LG, TRAV21, FUT7, ADAM8, TMEM140, LAT, TRAV14DV4, TREML1, OSCAR, RASGRP2, IL2RB, R3HDM4, HCK, CDC42SE1, FYB1, CYTH4, CLEC12B, RAC2,
LCK, TRAV12-1, PPM1M, RAB37, RGS14, C19orf38, LTB, ITGB2, TRBC1, TRGC1, NCF2, RP11-1094M14.8, SELPLG, ABTB1, ITGAM, TMEM71, SPI1, PARVG, SELL, TRAT1, DPEP2, HVCN1, TRAV8-4, TRBV4-1, GP9,
LCP1, MOB3A, TRAV8-1, SAP25, OLIG1, RASAL3, FRAT1, SP110, MYO1F, ACRBP, ZDHHC18, HRH2, PRKCB, NFAM1, TRGV10, SIGLEC9, GIMAP1-GIMAP5, SH2D1B, GIMAP4, LRCH4, CX3CR1, LRRC25, BTK, BTG1P1, HLA-A,
CSK, TRGC2, NCF1, IKZF1, CFP, IRF2, NRGN, PPBP, TRBV6-6, SIGLEC5, MLC1, CCR2, RAB24, GZMM, KLRF1, LILRA4, SIGLEC14, CERKL, PIK3R5, TUBB1, CLEC12A, EVI2A, THEMIS2, KCNAB2, CCND3,
LILRB2, TUBA8, NFE2, ALOX5, PLEKHO2, TREML2, RIN3, MNDA, LILRA1, CCM2, ARAP1, RAB44, LIMD2, P2RY13, SIRPB2, GLT1D1, LST1, RIPOR2, TLR8, C16orf54, SEMA4D, WIPF1, ATG16L2, CDKN2D, JAML,
PTK2B, CD300A, IL16, TNFRSF1B, DEF6, GMFG, IRF5, LILRA6, CD3D, ZNF467, SUN2, RASSF5, DOK2, CMTM2, GATA1, GRAP2, ARHGEF1, GLIPR2, GCA, STK10, SLC46A2, CCR7, ADGRG3, LILRB3, XKR8,
FCGR3A, PHOSPHO1, TRBV12-4, HK3, PILRA, HLA-B, UCP2, SECTM1, MAL, SIPA1, CLEC4A, CTSW, ADGRE5, CRIP3, RASGRP4, RP11-75L1.2, TRAV12-2, EVL, VAV1, AGER, AC018755.18, FPR1, CXCR1, PREX1, RNASE2,
SUSD3, LILRA2, ANXA2R, TRAV5, TRAV6, RARA, GNG2, LPAR2, VNN2, FCN1, IL17RA, CXorf65, TTC24, MYD88, NCF4, IGHD, PTPRCAP, CARD11, CD3E, FOLR3, LY6G6F, RP11-330H6.5, CD8A, SH2D3C, CD6,
AKNA, GYPC, SEPTIN1, CD300C, FES, ITGAX, CD8B, PRAM1, GPR25, ZNF671, OR52K3P, TMC8, DOCK2, ACAP1, SNX20, PTPRC, TBX21, CD244, NADK, AGAP2, CD96, LINGO3, TRBV21-1, PTGES3P1, SLA,
MAST3, RP4-669L17.8, DENND1C, LAT2, TRBV18, SSTR3, CCR3, CXCR2, MRTFA, LRRK2, GPR27, TRBV10-3, CD7, MATK, SIRPB1, TCF7, NME8, ZAP70, PCP2, RASGRP1, BTN3A1, DOK3, LEF1, LY86, TRBV6-1
